Organism: Mus musculus
Source: miEAA, GO Annotations indirect mature

microRNAs (33):
mmu-miR-3963, mmu-miR-297a-5p, mmu-miR-466i-3p, mmu-miR-3057-3p, mmu-miR-136-5p, mmu-miR-1958, mmu-miR-129-2-3p, mmu-miR-1b-5p, mmu-miR-1981-5p, mmu-miR-3110-5p, mmu-miR-3085-3p, mmu-miR-466c-3p, mmu-miR-329-3p, mmu-miR-466e-3p, mmu-miR-466f-3p, mmu-miR-467g, mmu-miR-129-1-3p, mmu-miR-466d-3p, mmu-miR-669n, mmu-miR-592-5p, mmu-miR-301b-3p, mmu-miR-3064-5p, mmu-miR-466o-3p, mmu-miR-5125, mmu-miR-297b-3p,
mmu-miR-466a-3p, mmu-miR-1971, mmu-miR-188-3p, mmu-miR-466b-3p, mmu-miR-466m-3p, mmu-miR-759, mmu-miR-466p-3p, mmu-miR-362-3p

microRNA set: HAUS complex (GO:0070652)
